Organism: Mus musculus
Source: singleCellBase
Tissue: Brain

Markers, PMID 32702313 (1):
S100a9

Cell type: Granulocytes, Brain
Papers: Microglia Require CD4 T Cells to Complete the Fetalto-Adult Transition
